Organism: Caenorhabditis elegans
Source: WormEnrichr library GO Biological Process AutoRIF Predicted zscore
Set type: genes predicted for the term from their co-expression with genes already linked to it

Genes (200):
ZK265.7, cutl-26, Y73F8A.5, gpa-7, atgp-1, toca-1, unc-13, ZK287.1, frm-3, mpz-1, arcp-1, rig-3, qui-1, Y97E10AR.1, aat-3, H10E21.5, F54E4.3, spc-1, acy-1, rbf-1, lim-4, cfi-1, unc-41, ptp-1, ddr-2,
lgc-39, myrf-2, attf-4, lin-59, F38B6.6, scd-1, ddr-1, daf-19, Y9C2UA.1, K09F5.6, unc-18, daf-3, unc-53, lntl-1, jnk-1, mig-10, sup-37, stn-1, unc-73, C02B10.3, madd-2, unc-80, nlr-1, lin-17, nep-21,
mab-20, kvs-2, W03G11.4, gar-2, unc-2, gbb-1, Y43F8C.3, ceh-6, jac-1, ceh-31, F07A5.4, egl-2, unc-9, W06H8.6, jph-1, olrn-1, sma-9, mig-39, F10E7.9, che-2, abts-3, unc-6, che-12, zfh-2, ptl-1,
apa-2, ptr-5, fmil-1, cest-19, ttyh-1, F47G4.4, C35E7.4, sipa-1, rhgf-1, set-19, ncx-3, unc-44, tpa-1, hlb-1, unc-115, dgk-1, unc-36, sdn-1, Y67D8C.9, jmjd-3.1, cdka-1, unc-30, ttx-1, ptp-3, fmi-1,
F57A8.1, rgs-6, unc-103, gpr-158, nrx-1, sad-1, sup-12, T28D6.4, agr-1, mapk-15, ncam-1, syg-2, C14A11.2, ctbp-1, sol-1, F25F8.1, hlh-30, lad-2, tag-278, C29H12.6, mfsd-6, hif-1, bam-2, miz-1, syd-2,
unc-43, marc-5, dsh-1, egl-30, unc-1, cpna-5, zfp-1, kin-29, dyf-1, F33G12.6, lrch-1, ldb-1, cdh-9, twf-2, madd-4, zag-1, K05F1.6, unc-10, zoo-1, hst-3.2, rrc-1, syd-9, rig-1, klc-2, F53C3.5,
rgs-1, pag-3, plc-1, inx-1, unc-14, che-3, cmk-1, dop-5, unc-3, rpm-1, F32B5.7, cka-2, rsf-1, syg-1, bug-1, nhr-1, dep-1, max-1, unc-86, magi-1, H11E01.3, exc-7, arrd-4, syd-1, unc-79,
efn-2, T13H5.1, aex-3, sem-4, jip-1, unc-70, F26F12.3, Y64G10A.7, shn-1, vab-3, ast-1, DH11.5, B0198.3, ccb-1, egl-19, pitp-1, slo-1, Y54G2A.26, eri-12, plx-2, pha-4, unc-104, F11D5.1, F28E10.1, gogo-1

Gene list: regulation of neuron differentiation (GO:0045664)
